Organism: Drosophila melanogaster
Source: Gene Ontology annotations
Aspect: biological process
Evidence codes: IDA direct assay; IMP mutant phenotype

Genes annotated directly (1):
- DhpD (Dihydropterin deaminase): involved in, IDA; IMP PMID:19567870

GO term: dihydropteridine metabolic process
The chemical reactions and pathways involving 6,7-dihydropteridine, a bicyclic compound with the formula C6H6N4.
Identifier: GO:0051067
Synonyms: 6,7-dihydropteridine metabolic process; dihydropteridine metabolism
Parent terms: is a pteridine-containing compound metabolic process
